# L-ornithine biosynthetic process

Organism: Canis lupus familiaris
Source: Gene Ontology annotations
Aspect: biological process
Evidence codes: IEA electronic annotation

The chemical reactions and pathways resulting in the formation of ornithine, an amino acid only rarely found in proteins, but which is important in living organisms as an intermediate in the reactions of the urea cycle and in arginine biosynthesis.

Genes annotated directly (1):
- ALDH18A1 (aldehyde dehydrogenase 18 family member A1): involved in, IEA

Identifier: GO:0006592
Synonyms: ornithine anabolism; ornithine biosynthesis; ornithine formation; ornithine synthesis
Parent terms: is a ornithine metabolic process; is a amino acid biosynthetic process; is a non-proteinogenic amino acid biosynthetic process
